Organism: Homo sapiens
Source: DisGeNET, all sources
Class: Pathologic Function

Score 0.1 to 0.3 (10):
- CYP11A1 (cytochrome P450 family 11 subfamily A member 1)
- FBN1 (fibrillin 1)
- PEX1 (peroxisomal biogenesis factor 1)
- COG4 (component of oligomeric golgi complex 4)
- GATAD2B (GATA zinc finger domain containing 2B)
- IRF2BPL (interferon regulatory factor 2 binding protein like)
- UBA5 (ubiquitin like modifier activating enzyme 5)
- ASXL3 (ASXL transcriptional regulator 3)
- AFG2A (AAA ATPase AFG2A)
- NPHP3-ACAD11 (NPHP3-ACAD11 readthrough (NMD candidate))

Disease: Induced vaginal delivery
UMLS: C4072908
